Disease: Thick vermilion border
Species: Homo sapiens
Database: DisGeNET, all sources
UMLS: C1836543
Class: Finding

Score 0.1 to 0.3 (95):
AGA, ATP6V1B2, BRAF, CBL, CDC6, ERCC8, EDA, EIF2S3, ERF, ACSL4, FOXG1, AFF2, GRIA3, HNRNPH2, IDUA, KCNH1, KCNJ8, KIF11, LTBP3, MCM5, MECP2, MOCS1, MOCS2, MYCN, NAGA,
NAGLU, TONSL, NONO, ORC1, ORC4, PSEN1, RET, RPS6KA3, SET, SGSH, SOX11, CDKL5, STXBP1, TCF4, TFAP2B, TRAF6, TRIO, SLC35A2, USP9X, CDC45, OFD1, CNTNAP1, AP1S2, FIBP, TRIP12,
PIGL, ADAMTS2, GABBR2, PTDSS1, AMMECR1, MED12, ABCC9, CWC27, STAG2, EDAR, CIT, AP4S1, MAN1B1, NTNG1, KDM6B, OBSL1, ORC6, KCNE5, KIFBP, PHGDH, ANKRD11, PYCR2, PSAT1, GMNN, KCNK9,
LARP7, ADAM22, TSPEAR, SOX18, PUS7, P4HTM, ERMARD, SNX14, XYLT1, VPS33A, ROGDI, CDT1, DOCK7, RSPRY1, RFT1, COG7, KDF1, EDARADD, SH3PXD2B, RNU4ATAC
